microRNA set: Chromosome 5
Species: Mus musculus
Database: miEAA, miRBase Chromosomes precursor

microRNAs (57):
mmu-let-7k, mmu-mir-106b, mmu-mir-1187, mmu-mir-12197, mmu-mir-12198, mmu-mir-12199, mmu-mir-12200, mmu-mir-1960, mmu-mir-1961, mmu-mir-218-1, mmu-mir-25, mmu-mir-3097, mmu-mir-339, mmu-mir-3473e, mmu-mir-3965, mmu-mir-3969, mmu-mir-467g, mmu-mir-5098, mmu-mir-5619, mmu-mir-5625, mmu-mir-574, mmu-mir-6240, mmu-mir-6414, mmu-mir-6415, mmu-mir-6417,
mmu-mir-6418, mmu-mir-671, mmu-mir-701, mmu-mir-702, mmu-mir-7024, mmu-mir-7025, mmu-mir-7026, mmu-mir-7027, mmu-mir-7028, mmu-mir-7029, mmu-mir-703, mmu-mir-7030, mmu-mir-7031, mmu-mir-7032, mmu-mir-7033, mmu-mir-7034, mmu-mir-7035, mmu-mir-7036a, mmu-mir-7036b, mmu-mir-7037, mmu-mir-7038, mmu-mir-7039, mmu-mir-721, mmu-mir-7229, mmu-mir-7230,
mmu-mir-7647, mmu-mir-7689, mmu-mir-8115, mmu-mir-8116, mmu-mir-8117, mmu-mir-879, mmu-mir-93
